Organism: Caenorhabditis elegans
Source: GTRD 18.06
Method: at least one ChIP-seq meta-cluster of the factor in the promoter, -1000 to +100 bp from the transcription start site

Bound genes (65):
- C28G1.8 (ncRNA)
- ZK265.10 (ncRNA)
- F55A11.13 (ncRNA)
- ZK994.7 (ncRNA)
- T03F7.8 (ncRNA)
- mog-4 (putative pre-mRNA-splicing factor ATP-dependent RNA helicase mog-4)
- F01G4.4 (CNH domain-containing protein)
- ZK994.t2 (tRNA-Lys)
- W03C9.9 (ncRNA)
- rps-28 (Small ribosomal subunit protein eS28)
- F57B10.17 (ncRNA)
- sre-23 (Serpentine Receptor, class E (Epsilon))
- W05B2.8 (ncRNA)
- C04A11.t1 (tRNA-Leu)
- F44E5.5 (Heat shock protein 70)
- mrps-28 (Mitochondrial Ribosomal Protein, Small)
- K11H12.8 (Growth hormone-inducible transmembrane protein;Ilv operon leader peptide;uncharacterized protein)
- C18A11.13 (ncRNA)
- F55A11.10 (ncRNA)
- C51F7.3 (ncRNA)
- C06A1.9 (ncRNA)
- idhg-1 (Isocitrate dehydrogenase)
- C17C3.22 (ncRNA)
- C28G1.t1 (tRNA-Glu)
- tub-2 (Tubby C-terminal domain-containing protein)
- H09I01.2 (ncRNA)
- dnj-29 (J domain-containing protein)
- ecps-1 (Proteasome component Ecm29 N-terminal domain-containing protein)
- K11H12.12 (ncRNA)
- his-32 (Histone H3)
- 21ur-13979 (ncRNA)
- rpl-15 (Large ribosomal subunit protein eL15)
- K11H12.13 (ncRNA)
- tre-1 (Trehalase)
- fld-1 (TLC domain-containing protein fld-1)
- sec-15 (Exocyst complex component 6)
- rpl-3 (Large ribosomal subunit protein uL3)
- R148.3 (DUF2846 domain-containing protein;DUF4476 domain-containing protein)
- C51F7.4 (ncRNA)
- his-62 (putative histone H2B 4)
- spe-48 (UBA domain-containing protein)
- F55A11.11 (Phosphoglycerate mutase family protein)
- tasp-1 (TASPase homolog)
- F44E5.4 (Heat shock protein 70)
- T03F7.14 (ncRNA)
- Y43F8C.22 (ncRNA)
- Y41D4B.4 (TPR-like protein)
- K05C4.2 (Protein jagunal homolog)
- skih-2 (Helicase SKI2W)
- C28G1.2 (Serpin domain-containing protein)
- his-61 (Histone H2A)
- ndua-2 (NADH dehydrogenase)
- K01G5.10 (Haloacid dehalogenase-like hydrolase domain-containing protein 3)
- C28G1.9 (ncRNA)
- sls-2.2 (ncRNA)
- T06C12.16 (ncRNA)
- his-31 (Histone H4)
- atx-2 (Ataxin-2 homolog;Sm domain-containing protein)
- H09I01.4 (ncRNA)
- spgt-1 (Defect at low temperature protein 1)
- dad-1 (Dolichyl-diphosphooligosaccharide--protein glycosyltransferase subunit dad-1)
- cdc-48.1 (Transitional endoplasmic reticulum ATPase homolog 1)
- nspc-17 (Nematode Specific Peptide family, group C)
- mlcd-1 (Malonyl-CoA decarboxylase, mitochondrial)
- T02E1.9 (ncRNA)

Factor: unc-39 (Homeobox protein unc-39)
